cellular response to low-density lipoprotein particle stimulus
Gallus gallus, Gene Ontology annotations

Any process that results in a change in state or activity of a cell (in terms of movement, secretion, enzyme production, gene expression, etc.) as a result of a low-density lipoprotein particle stimulus.

Identifier: GO:0071404
Parent terms: is a response to lipoprotein particle; is a cellular response to lipoprotein particle stimulus
Child terms with annotated genes: low-density lipoprotein particle mediated signaling (2); cellular response to oxidised low-density lipoprotein particle stimulus (2)
Aspect: biological process
Evidence codes: IEA electronic annotation

Genes annotated directly: involved in, IEA (6):
- CD36 (CD36 molecule)
- CD81 (CD81 molecule)
- CD9 (CD9 molecule)
- ITGB1 (integrin subunit beta 1)
- RXRA (retinoid X receptor alpha)
- SREBF2 (sterol regulatory element binding transcription factor 2)

Further genes annotated to more specific terms (2):
LPL, TLR4
